GO term: negative regulation of mitotic chromosome condensation
Species: Mus musculus
Database: Gene Ontology annotations
Description: Any process that stops, prevents or reduces the frequency, rate or extent of mitotic chromosome condensation.
Identifier: GO:1905213
Parent terms: is a negative regulation of cell cycle process; is a negative regulation of chromosome condensation; is a regulation of mitotic chromosome condensation
Regulates: negatively regulates mitotic chromosome condensation
Aspect: biological process
Evidence codes: IEA electronic annotation; ISO sequence orthology

Genes annotated directly (2):
- Smarca5 (SNF2 related chromatin remodeling ATPase 5): involved in, IEA; ISO
- Baz1b (bromodomain adjacent to zinc finger domain, 1B): involved in, IEA; ISO
